Organism: Mus musculus
Source: Alliance of Genome Resources curated wild-type expression
Aspect: anatomical structure
Further genes annotated only to more specific terms: 721

Genes expressed here (21):
- Arf4 (ARF GTPase 4): (TS23, RNA in situ) PMID:21267068
- Atp6v1b1 (ATPase, H+ transporting, lysosomal V1 subunit B1): (TS23, RNA in situ) PMID:21267068
- Becn1 (beclin 1, autophagy related): (TS24, immunohistochemistry) PMID:23793984
- Bmp4 (bone morphogenetic protein 4): (TS24, RNA in situ) PMID:14654219; (TS22, RNA in situ) PMID:14654219
- Carmil1 (capping protein regulator and myosin 1 linker 1): (TS23, RNA in situ) PMID:21267068
- Col1a1 (collagen, type I, alpha 1): (TS26, RNA in situ) PMID:1879336
- Col1a2 (collagen, type I, alpha 2): (TS26, RNA in situ) PMID:1879336
- Cyp3a11 (cytochrome P450, family 3, subfamily a, polypeptide 11): (TS23, RNA in situ) PMID:21267068
- Dkk1 (dickkopf WNT signaling pathway inhibitor 1): (TS28, RNA in situ) PMID:38274045
- Dlx1 (distal-less homeobox 1): (TS23, RNA in situ) PMID:21267068
- Dlx5 (distal-less homeobox 5): (TS22, RNA in situ) PMID:14654219; (TS24, RNA in situ) PMID:14654219
- Mdk (midkine): (TS21, immunohistochemistry) PMID:7867507
- Me2 (malic enzyme 2, NAD(+)-dependent, mitochondrial): (TS23, RNA in situ) PMID:21267068
- Mmp2 (matrix metallopeptidase 2): (TS21, RNA in situ) PMID:1373140
- Msrb3 (methionine sulfoxide reductase B3): (TS23, RNA in situ) PMID:21267068
- Msx1 (msh homeobox 1): (TS24, RNA in situ) PMID:14654219; (TS22, RNA in situ) PMID:14654219
- mt-Atp6 (ATP synthase 6, mitochondrial): (TS23, RNA in situ) PMID:21213027
- Prrx2 (paired related homeobox 2): (TS24, RNA in situ) PMID:9403116
- Runx2 (runt related transcription factor 2): (TS24, RNA in situ) PMID:14654219; (TS22, RNA in situ) PMID:14654219
- Sost (sclerostin): (TS22, immunohistochemistry) PMID:21329818; (TS24, immunohistochemistry) PMID:21329818; 2 more
- Tgfb1 (transforming growth factor, beta 1): (TS24, RNA in situ) PMID:2015789

Structure: lower jaw skeleton
Identifier: EMAPA:17910
Parent terms: is a jaw skeleton; part of lower jaw
Child terms with annotated genes: mandible (739)
